Phenotype: decreased myocardial infarct size
Species: Mus musculus
Database: Mouse Genome Informatics, Mammalian Phenotype annotations of single-gene genotypes
Description: decreased size of necrotic area of the myocardium resulting from a sudden insufficiency of arterial or venous blood supply due to emboli, thrombi or mechanical factors
Identifier: MP:0003038
Synonyms: decreased myocardium infarct size; reduced myocardial infarct size; reduced myocardium infarct size
Parent terms: is a decreased susceptibility to myocardial ischemic injury

Genes whose perturbation gives this phenotype (26):
- Mff (mitochondrial fission factor): Mff<Gt(AZ0438)Wtsi>/Mff<Gt(AZ0438)Wtsi> PMID:28288978
- Olr1 (oxidized low density lipoprotein (lectin-like) receptor 1): Olr1<tm1Meht>/Olr1<tm1Meht> PMID:18022184
- Ppif (peptidylprolyl isomerase F (cyclophilin F)): Ppif<tm1Jmol>/Ppif<tm1Jmol> PMID:15800627; Ppif<tm1Tsu>/Ppif<tm1Tsu> PMID:15800626
- Mapkapk2 (MAP kinase-activated protein kinase 2): Mapkapk2<tm1Mgl>/Mapkapk2<tm1Mgl> PMID:15623425
- Pla2g10 (phospholipase A2, group X): Pla2g10<tm1Kiku>/Pla2g10<tm1Kiku> PMID:18506007
- Tsc2 (TSC complex subunit 2): Tsc2<tm1Jusa>/Tsc2<+> PMID:21737790
- Mmp9 (matrix metallopeptidase 9): Mmp9<tm1Amr>/Mmp9<tm1Amr> PMID:12031700; Mmp9<tm1Amr>/Mmp9<+> PMID:12031700
- Actc1dt (actin, alpha, cardiac muscle 1 divergent transcript): Actc1dt<tm1Kwan>/Actc1dt<tm1Kwan> PMID:30832495
- Ngfr (nerve growth factor receptor (TNFR superfamily, member 16)): Ngfr<tm1Jae>/Ngfr<tm1Jae> PMID:23091165
- Dusp6 (dual specificity phosphatase 6): Dusp6<tm1Jmol>/Dusp6<tm1Jmol> PMID:18753132
- Adora3 (adenosine A3 receptor): Adora3<tm1Jbsn>/Adora3<tm1Jbsn> PMID:11273734
- Fcer1g (Fc receptor, IgE, high affinity I, gamma polypeptide): Fcer1g<tm1Rav>/Fcer1g<tm1Rav> PMID:16246361
- Mapk14 (mitogen-activated protein kinase 14): Mapk14<tm1Mka>/Mapk14<+> PMID:12593847
- Alkbh7 (alkB homolog 7): Alkbh7<tm1.1Klng>/Alkbh7<tm1.1Klng> PMID:32795389
- Tmlhe (trimethyllysine hydroxylase, epsilon): Tmlhe<em1Plaa>/Tmlhe<em1Plaa> PMID:34728372
- Sstr2 (somatostatin receptor 2): Sstr2<tm1Pce>/Sstr2<tm1Pce> PMID:15601946
- Cd44 (CD44 antigen): Cd44<tm1Mak>/Cd44<tm1Mak> PMID:12437588
- Pla2g5 (phospholipase A2, group V): Pla2g5<tm1.1Kiku>/Pla2g5<tm1.1Kiku> PMID:21169294
- Tmem11 (transmembrane protein 11): Tmem11<em4Gpt>/Tmem11<em4Gpt> PMID:37286744
- Pycr1 (pyrroline-5-carboxylate reductase 1): Pycr1<em1Zhob>/Pycr1<em1Zhob> PMID:36495058
- Gsk3b (glycogen synthase kinase 3 beta): Gsk3b<tm1Dral>/Gsk3b<tm1Dral> PMID:21737790; Gsk3b<tm1Grc>/Gsk3b<+> PMID:21737790
- Masp2 (MBL associated serine protease 2): Masp2<tm1Wjsc>/Masp2<tm1Wjsc> PMID:21502512
- Npr1 (natriuretic peptide receptor 1): Npr1<tm1Gar>/Npr1<tm1Gar> PMID:11457873
- Vwf (Von Willebrand factor): Vwf<tm1Wgr>/Vwf<tm1Wgr> PMID:19182208
- Bbc3 (BCL2 binding component 3): Bbc3<tm1Gpz>/Bbc3<tm1Gpz> PMID:16399862
- Becn1 (beclin 1, autophagy related): Becn1<tm1Blev>/Becn1<tm1Blev> PMID:21737790
